# xylulose metabolic process

Organism: Gallus gallus
Source: Gene Ontology annotations
Aspect: biological process
Evidence codes: IBA biological aspect of ancestor; IEA electronic annotation

The chemical reactions and pathways involving xylulose, the ketopentose threo-2-pentulose.

Genes annotated directly (2):
- DCXR (dicarbonyl and L-xylulose reductase): involved in, IBA; IEA
- XYLB (xylulokinase): involved in, IBA; IEA

Identifier: GO:0005997
Synonyms: xylulose metabolism
Parent terms: is a pentose metabolic process
